# EN460

Organism: Homo sapiens
Source: Probes & Drugs

Targets (4):
- ERO1A (endoplasmic reticulum oxidoreductase 1 alpha): biochemical pActivity 4.78
- KDM1A (lysine demethylase 1A): biochemical pActivity 5.38
- MAOA (monoamine oxidase A): biochemical pActivity 5.1
- MAOB (monoamine oxidase B): biochemical pActivity 4.51
